microRNA set: NONMMUG025726
Species: Mus musculus
Database: miEAA, NPInter mature

microRNAs (12):
- mmu-miR-7670-3p
- mmu-miR-92b-3p
- mmu-miR-5624-3p
- mmu-miR-25-3p
- mmu-miR-204-5p
- mmu-miR-92a-3p
- mmu-miR-211-5p
- mmu-miR-367-3p
- mmu-miR-32-5p
- mmu-miR-363-3p
- mmu-miR-615-3p
- mmu-miR-6540-5p
